Organism: Caenorhabditis elegans
Source: Gene Ontology annotations
Aspect: cellular component
Evidence codes: IEA electronic annotation

Genes annotated directly: part of, IEA (5):
spe-5, vha-11, vha-12, vha-13, vha-9

Further genes annotated to more specific terms (4):
vha-18, vha-10, vha-15, vha-8

GO term: proton-transporting V-type ATPase, V1 domain
A protein complex that forms part of a proton-transporting V-type ATPase and catalyzes ATP hydrolysis. The V1 complex consists of: (1) a globular headpiece with three alternating copies of subunits A and B that form a ring, (2) a central rotational stalk composed of single copies of subunits D and F, and (3) a peripheral stalk made of subunits C, E, G and H. Subunits A and B mediate the hydrolysis of ATP at three reaction sites associated with subunit A.
Identifier: GO:0033180
Parent terms: is a proton-transporting two-sector ATPase complex, catalytic domain; part of proton-transporting V-type ATPase complex
Child terms with annotated genes: vacuolar proton-transporting V-type ATPase, V1 domain (8)
